Organism: Homo sapiens
Source: GTRD 20.06 (part 3 of 3)
Method: at least one ChIP-seq meta-cluster of the factor in the promoter, -1000 to +100 bp from the transcription start site

Bound genes, continued:
PRSS23, TNFAIP8, OIP5, SAT1-DT, ENSG00000184220, AFG3L2, GADD45A, SCAMP5, ENSG00000224321, ENSG00000215154, ENSG00000279691, LINC01558, DDX11L10, TRCR1, MBTPS2, ATF1, CRYZ, CUEDC1, SAT1, AC009812.1, ROM1, ENSG00000283208, AC135050.5, RASGRF1, LINC02032,
RHBDD1, MIR132, LIMK1, ATP1B1, SPOUT1, TMEM268, ENSG00000259522, SULT1A2, TUBA4A, EIF2AK3, MRPS34, ZNF649, SMYD4, ENSG00000252192, PSMB1, GGCTP1, TSC1, KRTAP5-14P, HSPB1, AMPD2, ENSG00000229862, SVBP, NECAB3, POMZP3, RNVU1-2A,
PLEKHB1, SAE1, FASTKD4, RBCK1, LRRIQ1, RNU2-63P, EPB41, ENSG00000260714, ANP32E, PRPF38A, SLC30A6-DT, ENSG00000238132, TRA2A, VASN, CRTC3, ASCC1, ENSG00000280331, ENSG00000255968, NRAS, MID1IP1, HS1BP3, EXOC6B, PLEKHH1, CLEC16A, THBS4,
VIL1, CSRP1-AS1, CTSD, SULT1C2, PRDM16-DT, CLN8, KDELR2, GPAA1, DNAJB1, ENSG00000247844, AC007250.1, SLC41A1, ENO1, SLC25A51, DOCK7-DT, RPL17-C18orf32, HRCT1, ENSG00000237166, USE1, FLNA, SPRING1, ARHGEF28, RABGGTA, ZWILCH, DCP1A,
MIR101-2, LOC100128770, ADM, ENSG00000256514, NOL12, TAF1C, RPL38, ACE2, CSTPP1, AC009126.1, ENSG00000271616, WNT3, LOC101929609, PARP16, C12orf43, NIBAN2, PQBP1, ENSG00000259235, CEMIP2, THAP2, AC114401.1, GRPEL2, NOMO2, TM4SF1, SFI1,
ELOC, RBMS1, RALGAPA1P1, RHOG, SKIC8, VEGFA, CHMP1A, WDR35-DT, MIR548AL, WRAP53, PSMA4, EDC3, TGIF1, RGS14, LINC00654, AP003419.2, MAP2K3, ATP6V0B, MAP4K5, DYNLT2, B2M, GIGYF2, ENSG00000270694, PCBP1, NECAP1,
RACK1, PSMD7-DT, TRIP13, RABGAP1L-DT, RBM18, LINC01409, EEF2, PTGR2, TAFA2, OSGEPL1-AS1, MST1L, SPATA33, SNORD13P3, NIP7, NXPH4, SEC61G-DT, MANBAL, CDC6, ENSG00000244036, MCM8, MIR548AW, ZNF551, ENSG00000276116, ZNF766, CZIB,
ENSG00000255568, SNHG19, TMEM129, HINFP, OGT, RAB3IP, BNIP3L, CCPG1, ANKHD1-EIF4EBP3, INTS10, DGAT2-DT, OSGIN1, TMEM198, MIR3926-2, ZNF420, LRRCC1, MAPK11, RBPJ, NCBP2-AS1, ENSG00000276721, ERCC6, ARHGAP40, TTC23L, ANKRD62, RPL24,
PRH1, PDAP1, FLT3LG, RUNDC3B, DCPH1, EXOSC3, PFDN4, TOMM34, ENSG00000224680, LRIG2, PIP4K2C, AC018653.1, PCBD2, ENSG00000274259, ENSG00000176912, PRIMA1, CELF1, ISL2, CYP2E1, LINC02015, RNVU1-7, SLX4, TSKU, MT1X, MT1M,
ENSG00000248461, ALS2, SNX30-DT, YAP1, SLC25A12, LOXL4, ATAD2, AIRIM, LOC105370777, ENSG00000233766, SIX4, ENSG00000255234, FRS2, LOC105372480, MASTL, RMND1, JAK3, ZNF267, ZDHHC21, MAPK8IP1, ORC6, ENSG00000227482, NFE2L2, FOSB, ENSG00000280028,
MMACHC, A1CF, ZNF510, IFT56, PTRH1, CYP2U1, VWA5B2, NDUFAF3, TMEM38A, RFNG, CCT8, CCDC7, FABP5P3, YTHDC2, GCKR, DBF4, ENSG00000225650, PDP1, MEST, TARS2, LRWD1, SRARP, HOXA5, GLB1L, MATK,
RPS13, ENSG00000260992, TBCB, TPRG1L, UIMC1, GZF1, NBAS, ANKRD17, SCP2, COXFA4, NAE1, TPP1, VIP, PHACTR4, ENSG00000234494, SYT4, HS1BP3-IT1, ECHS1, RNF122, SLC47A1, AL357140.2, ZNF703, SOX18, AC064836.3, ABCB10,
RNF157-AS1, FGGY, GABARAPL1, FLVCR2, H3-3A, ADAMTS17, C19orf53, RPL37, CRCP, PSME3IP1, ANGEL2, FZD9, EXOC3L1, TPR, UBE2L3, RCAN3, LINC00853, FAM3C, NCBP3, SLC5A6, UVSSA, SNORA78, AC007601.2, AC007881.3, CCNY,
PWP1, FAM43A, NR2F1, LUZP1, ENSG00000176700, ZFAND2B, QTGAL, FXN, CCNC, FAM135B, RAB30-DT, ANKRD13A, TXNRD1, SMIM14-DT, CRLF1, ENSG00000270673, MIPEPP3, BORCS7, LOC107984851, HOXB5, GART, PRCC, ENSG00000255585, ATF7IP2, TTC19,
CMTM3, IFIT3, DDX28, AGK-DT, SF3B6, SMOX, POM121L2, BICRA, ELOVL2, DNAAF5, AC104472.1, RWDD1, HCG15, ZDHHC2, ME2, NDUFA8, RPL23, TBL1X, BCL2L11, TDP1, ENSG00000278966, SLC67A1-AS, KIAA1191, FNIP1, TOMM6,
TIMM44, SNORD45C, ARRDC3-AS1, AXIN2, GLUL, HCFC2, PALB2, CCDC107, WDR27, NFKB2, SPRY4, PPP2R5D, VPS13B, RBM19, CFL1P1, SAP30L-AS1, CYP24A1, ISY1, NAGK, STK35, PSMD2, ICAM5, TSPAN17, TBX21, ENSG00000273049,
ENSG00000260420, ASF1A, SMPD2, KRT18, RPS28, ENSG00000267173, IKZF3, SEC31A, ULK4, CLP1, SASH1, RBM28, NSMF, ATPSCKMT, TMEM161A, ZBTB20, ZSCAN22, ALOX12P2, ROCK2, LOC105370921, ILK, CDKN3, ELN, FSD1, PACRG,
TRIM13, MED1, LTBP3, LOC124900399, BCL2L12, HNF1A-AS1, SDHAF4, AP2M1, SMG6, ADNP, SEMA3G, TMC4, MRPL33, THUMPD3-AS1, PPP1R35-AS1, LGR5, TM4SF5, KIAA2013, SLC9B2, TPD52L1, ANO10, AC074212.1, ENSG00000262879, UBR3, POLR3G,
SLC35D1, SLC25A35, SAFB2, ENSG00000253618, PRP4K, LRIG1, ZFP30, UBE2V1, ENSG00000245910, EMC6, PDIA5, AC091053.2, RTEL1-TNFRSF6B, METTL1, EIF6, RNFT2, RN7SKP152, ZMYND12, KRR1, HHATL, MEX3C, SLC16A5, PIGL, POLM, CRY1,
AC073283.2, ENSG00000244879, ZFP82, SLC35B3, SAA4, ABHD14B, KLF11, C1orf198, REEP5, GRAMD1A, ENSG00000214369, CCDC134, FBLN1, INHBE, UBAC1, RPSAP31, LOC105371083, AC012676.3, LOC124906195, TFAP4, KMT5B, EEPD1, SEMA4F, XRCC5, ACSL6,
METTL26, LRR1, SUCO, KLHL18, PLEKHA8P1, EHMT1, ZUP1, SPOCD1, ENSG00000271991, TFEB, GTF2IRD1P1, RETREG2, TCF4, FOXJ1, CHLSN, RPS6P17, SYVN1, FOXK2, SYBU, SLC9A6, AKR1A1, TXNDC5, Y_RNA, TIMM23, PSMG3-AS1,
LSM10, LRRC37A3, GOSR1, R3HDM2, CIC, FNDC3A, TRRAP, LRRC61, CCN2, HAL, ESPN, FYN, TBC1D10B, UNK, CASP7, NXN, ENSG00000239969, CD46, LOC102724023, TMEM70, VPS29, GALNT4, SELENOO, HM13-IT1, KIF3A,
RAD54L, SPC24, PHAF1, AL049874.3, CACNB1, EIF3J-DT, ENSG00000200084, RNU4ATAC, XPOT, CSMD3, CBFA2T2, ENSG00000267185, SCAMP3, LRRFIP2, LBX2, MSH5-SAPCD1, MCM2, AC017083.1, DNAJA2, MIGA1, RPS10-NUDT3, AC073263.2, HCG20, IQCB1, P4HA1,
GORAB-AS1, MROH1, TICRR, EIF1AD, F2, C5orf15, ISM1, MST1, MCTS2, RGP1, CDKL3, PCSK6-AS1, MT-TI, CLDN10-AS1, SEPTIN11, SCIRT, HPS3, ZNF692-DT, COASY, VOPP1, KIF1C, FAM86B3P, RIOX1, AC126773.6, IPO13,
LRRC51, CC2D1A, INSR, CUL4A, VWC2L, PHTF1, RPS16, CDK3, AL356441.1, SMURF2, COTL1, FN3K, PLPPR1, LOC100505985, ENSG00000270316, CARS2, TFF3, RNU6-728P, EPM2A, PDS5A, AP3B2, BRD2, PAN3, ZNF596, TEX30,
IRF9, CORO2A, DGLUCY, UBA1, VTN, ENSG00000267395, ZFP36L1, FANCE, ZNF397, MCRIP2, GNAI2, FBXO6, RPL27, RASSF5, ENAH, ZNF319, GNG4, PTGES2-DT, ENSG00000258677, AL731684.1, JMJD4, NUF2, MISFA, CLCN7, GTSE1,
FOXN2, C5orf63, H2BC17, SEZ6, TMEM140, GRK2, PFDN6, THAP3, DRG2, ENSG00000269476, CFLAR-AS1, ZNF561, NFE2L1-DT, EVPL, LINC03100, IFITM2, TNS2, CEP78, ITPR2, MORC3, SEC24A, FANCL, HDLBP, AC106799.1, RC3H2,
MIR100HG, RORA-AS1, PCLO, SLC22A23, RPLP0P2, CCNG1, DDX56, SHMT1, C1orf35, AL356488.2, HEATR5A, HYPK, ZCCHC9, SAAL1, ENSG00000188002, ODC1, ENSG00000256263, BROX, ATP5PD, UBE2K, ENSG00000213946, HDGF, AC068205.2, ATF6B, TMEM179,
DRC7, TRIB3, SLC35B1, FBF1, TEFM, GPR146, AC087623.2, GTF2IP4, COIL, KMT2E, ALDH3B1, NDE1, COPS8-DT, ENSG00000259353, SRGAP1, ENSG00000260493, LY6G5C, CALB2, LINC01902, BBOX1, AIMP2, PPP1R42, NFE2L1, WDR55, TGFBR3,
TSPAN4, SCFD1, DENND1A, HEATR1, EPHX1, MYPOP, ACSM3, RPL29, MYH9, HNF4A-AS1, CCDC126, LOC124900217, NAA15, TUBGCP3, TYW3, BHLHE40, ERBB3, LSR, SIVA1, KRT7-AS, PDCD6, RPL36AL, ID2, LACTB2-AS1, KCTD5,
RN7SKP92, FBXL19, TRAFD1, ZNF767P, AC133919.2, ZFPL1, ENSG00000227236, POLR3A, IRF2BP2, AC092941.2, SELENBP1, AC073957.1, CYP4F11, DEPP1, ENSG00000280426, PPFIA3, ENSG00000258186, MRPL14, COA1, GPKOW, ENSG00000267280, ENSG00000260774, CLDN6, DHX9, C1orf159,
DNAJC16, LANCL1, SDHAF3, DYRK3-AS1, RSRC2, RAP1B, LINC00479, DRG1, ANAPC2, TM2D3, ENSG00000180385, ANO8, LSG1, ENSG00000175170, ENSG00000215447, CASP10, LINC01909, TCEA1, SNRNP200, TDRD7, SYNGAP1, ENSG00000218617, AC009509.2, TNPO2, NUDT7,
KRT8, SNX29, AMDHD1, WNK1, SNORD1C, HLA-E, NPDC1, AKAP2, LACTB, DLG4, ACTL6B, COMMD10, ENSG00000213204, ENSG00000225640, MTRF1, ENSG00000244619, AL008635.1, SLC39A9, DUBR, TAF5, RAG1, URI1, POC1A, RHBG, GOLGA7,
RNF144A, SYPL1, DNAJB9, C5orf22, ASPHD1, UBB, CDH23, CUL2, MBTPS1, TMEM179B, RBM17, AP1S1, ENSG00000224086, EXOC3L4, CLN6, RDH11, PBLD, LINC01144, CT75, PCCA, EMC1, DCAF6, AC005280.1, CUL9, VTI1A,
LINC00870, ATE1, PIDD1, PIK3CA, RNF19B, EXD2, ENSG00000282996, SPIRE1, ENSG00000226580, NAPA, DLC1, TEX14, DOCK1, ZKSCAN1, TOX4, RNU4-1, PPFIBP1, SLC23A1, PHC2, TSSK3, CELSR1, AC010336.2, AADACP1, MTHFSD, ACOT8,
PDIA6, DDX11, ENSG00000273062, CHPF2, LAMP1, MAPK14, CHCHD7, MARCHF2, RAB3IP-DT, RRM2, LOC102723324, TINAGL1, SLC38A2, RNA5SP60, TMEM245, LOC124904890, INTS9, DLX2, ENKD1, DDX23, GNAS, DOT1L, MSRB1, AKAP7, SUMO2,
SACK1D, DGCR6L, CCR5, MRPS18C, GNL1, NSA2, SMTN, PHLPP2, MED23, GLE1, DOLK, DST, RASSF4, PRRT1B, STARD10, NPM1, ATP6V0D1-DT, SEPTIN2, SRFBP1, LINC01549, NECAP2, BBS1, NBPF15, NDOR1, PPM1G,
AGAP2-AS1, TMCC1, TBPL1, THRAP3, EXOC7, AC021549.1, WAPL-DT, MTHFD2, WDR70, FBXL12, PHIP, ARAP1-AS2, ACTG1, PHF19, HID1, SIGIRR, PPFIBP2, AC245014.1, SUCLA2-AS1, CEP63, TMED6, FMNL2, RHCG, PAFAH1B3, BTBD1,
TRMU, DHRS4, MIR2113HG, BATF2, CHRAC1, ZNF575, TOR1AIP2, SAMD15, ENSG00000228816, SNORD118, CST9, USP27X, MORN1, ABCC11, ZBED11, ENSG00000279048, GABPB1, PIK3R1, PTPA, ABCA3, GPR162, SRSF10, PPP2R5B, PLEKHM1P1, SERPINA11,
SDE2, IGHMBP2, GPN1, EPCAM, DTD2, SRPK2, RNY3P16, SNAP25-AS1, ZNF761, ZBED8L, ISCA1, TIMM10, APOB, RNF111, AL356740.3, PPP2R5E, MIR9-3HG, PRKRIP1, CDK5RAP2, MCM4, ENSG00000273015, PRRC2A, GABBR1, TTC4, LINC00494,
UBE2R2, ATP1A1-AS1, USP40, MAN2A2, GSK3A, FAM193B, ENSG00000228201, PYROXD1, ENSG00000267699, ENSG00000215464, PET117, TTC32, AC078852.2, CDK5RAP1, SLC7A6OS, ZNF317, SQSTM1, ENSG00000229582, PXK, ENSG00000235084, NOTCH2NLA, WDR24, TRAPPC14, HAUS5-DT, AC090826.2,
CGRRF1, SLC26A6, AC068790.6, ANKRD11-DT, CCDC88B, WDTC1, SCARNA2, NEAT1, CCDC186, VKORC1, SCAP, ARHGEF19, ALKBH1, ENSG00000270084, CLK4, PRDX2, LINC02139, PPP2CB, FAM86JP, YTHDF1, FHL1P1, RRBP1, RUNDC1, RNF213, PPARGC1B,
LOC101927468, AHDC1, APOL3, ENSG00000279423, ERI1, ZNF845, PEX5L, SLC35B2, CENPW, AP001432.1, EPHB3, KIFBP, AC068389.2, ZNF490, ENSG00000248161, ZNF587, AC114956.1, PSMD7, TMCO6, AC134349.1, DYM, LYRM4, AC008443.4, SUPT16H, MTCH2,
ZFC3H1, SNHG32, IDH3A, ENSG00000246560, CEP89, DYNLT4, SEMA6A-AS1, JMJD1C, SYNM, AP000879.2, ENSG00000283352, POU6F1, AC011445.2, HDAC5, AP000769.2, NEUROD4, ALAS1, TMX1, FGD4, HLA-DMA, ENSG00000213228, OMA1, PMS2P7, ZMYND8, REPIN1,
LINC02356, ZC3H12D, RPRM, RPGRIP1L, RELT, AL353747.2, PDXP, AC119427.1, DNAAF19, SYNDIG1L, IQCH, NFU1, CDK13, ENSG00000281010, ENSG00000258285, POLR3B, ENSG00000130703, SNORD54, HYAL1, AL512274.1, DOCK6, UNC93B1, ENSG00000116957, PICALM, SLC25A42,
CEP41, DENND6A-DT, TRA2B, NAA16, ARID5B, CFDP1, CYB5R4, ETV2, CCDC183, CCDC159, BABAM1, PPA2, FUZ, LOC101927702, AP003419.3, RHEB, MYLK, RAF1, PTBP1, DUSP16, DUS2, CDK2, ZNF607, ARMC8, RBM48,
ACADSB, BAIAP2L2, SORL1, RAP1GDS1, GBA2, GADD45B, ACAD9, RPS18, CLCF1, HSD17B14, RPL17, RAB7A, COA5, NOC3L, MRPL15, CTNND1, MARCHF3, YIPF2, ENSG00000275395, PSMD5, BAHCC1, DMAC2L, CDC42EP1, SNORC, PRORSD1P,
ENSG00000228144, CPS1, PLSCR1, WFDC3, SAP18, CERCAM, DNTTIP2, SDHAP1, LMBRD1, AC083843.2, LONRF3, SEH1L, LEPR, LOC124905119, ITGA3, TTPAL, C2orf68, SMAD6, HIF1A, ENSG00000258446, LTB4R2, MEA1, DAP3, LINC02985, NAA20,
PRPF31, RNU1-2, DGAT2, BANP, PITHD1, DBP, HSD17B2, ECPAS, ZC3H7B, GIPC1, ENSG00000203709, ARL8B, NUCKS1, ARID1A, RAD51C, ENSG00000253047, TTF1, NDUFS7, TAB1, MTA1, TRMT61B, S100A16, ENSG00000259347, KICS2, ATP5MF,
C12orf57, ERLN, ZNF721, ENSG00000282870, ENSG00000196295, PODXL2, EIF2AK1, IKZF4, TUT7, ARMC5, EIF4E2, UBE2D1, CPLX2, LIG1, MZT2B, ZMYND11, ENSG00000275161, SOX5, MAHAC, ZNF598, KYAT1, ENSG00000275406, HOXC6, SCAF11, L2HGDH,
SNX2, ALYREF, ALG8, ZC3H4, CEP152, CFAP96, TFRC, NR3C1, AKAP19, AC012358.3, ENSG00000267239, B4GAT1-DT, ARL3, FADS1, SLC35D4, NAGPA, RFWD3, ARHGEF17, ENSG00000237601, ATG3, FRG1BP, ARMCX6, RGN, RNF8, DNA2,
LHFPL5, CTU2, SREBF2, MAP3K2-DT, AGT, SRSF6, NAA40, GDAP1, PIP4K2B, SNTG1, ZSWIM7, ZMYM1, DVL3, PSTK, HOOK3, ZBTB14, TTBK1, POFUT2, CNTNAP5-DT, TRAPPC2B, DDX10, TSFM, DNAJC19, ZNF408, ENSG00000266997,
RNASE11, TPRA1, MYL12-AS1, CROCCP2, VEGFB, ENSG00000273047, KCTD14, RHEBL1, LINC01547, STX18-AS1, ENSG00000229498, EDC4, ZNF217, ENSG00000264772, PRMT1, ENSG00000256632, SETD3, DBNL, ZNF775, POLR3D, NRL, TESC, ABHD18, BIN1, SMPD3,
SLC33A1, TGFBI, PLXNB1, SNU13, IL40, IRF3, UBAP1L, MAPT, SMG1P3, HEXB, LINC01623, ABCB6, LINC03009, C2CD4A, TSR3, VMA22, JAK2, PDCD10, CPAMD8, GNL2, GTF2E2, JRK, HAUS3, AATBC, FAM185A,
SLC43A1, CARHSP1-DT, FAM234B, NQO1-DT, RPL36A, ENSG00000253320, ENSG00000245904, CACNA1A, FOSL2, CALU, CCNH, DIABLO, ZNF644, EXOC4, PCED1A, EIF5B, HDAC4-AS1, DYNC2LI1, MIR3178, ENSG00000249540, SOCS3, KCNJ5, ENSG00000178636, PNRC2, UBAP2L,
TMEM51, MAP2K2, EIF1B, MED15P9, AL451085.1, GIT1, OGFOD3, ENSG00000272086, ANKRD19P, MCRIP1, CSNK1D, LTAP1, RRP15, ENSG00000212127, PWWP2B, ENSG00000203804, DSCR9, PPP1CB, ZNF142, TMBIM6, ENSG00000254678, PSMD3, SRRT, GTF2H1, LNC-LBCS,
GPR39, KNTC1, STK32C, FAM187A, PCID2, WHR1, ATAD3B, AC090607.5, ZDHHC8, CEBPG, LINC02363, PRPF4, AC012485.1, NID1, SOS1, RTKN, VPS54, PNPLA7, LCORL, GAS2L3, LOC107984643, TOR1A, LINC01089, ABCC12, MRPS17,
AC087392.5, MOV10L1, FYTTD1, CLIP1, RAD9B, ZNF416, TEAD4, NUP205, MMP17, TUBB, HIRA, ACTR6, CENPK, C1QTNF6, PCDHB13, TMEM127, PRH1-PRR4, LRRC23, UTP11, TP53INP2, CDK6, NDUFAF1, C2orf78, BTN3A1, ENSG00000223509,
TSPAN31, ENSG00000233246, WDR3, MTMR9LP, LINC03064, GAD1, PEX11B, LINC00607, CKB, SGMS1, ARFRP1, HIPK3, PPAT, CARD8, VPS35L, RBAK, SERINC4, DENND1C, BCL3, MIR3936HG, PPIL6, C22orf46P, LINC01600, ASTL, AC016831.1,
TATDN2, N4BP1, ENSG00000268107, SHLD3, PDCD2L, ENSG00000255254, H3C4, PAWR, PDE7B-AS1, AC068025.1, NUP188, AC007663.3, MCAT, IRF1, PPP2R1A, AMZ2, MRPL9, CATSPER2P1, TLE1-DT, WDR53, ZNF321P, RAB30, SINHCAF, PLEKHB2, ENSG00000253666,
ENSG00000225975, MED4, FERMT1, CASP8AP2, AKAP11, NR1H3, MCMBP, BCAM, MARCKS, EML1, LINC01586, AL162595.2, ABCC6P1, NCOR1, METTL25B, AC127024.2, THBS1, BAD, UBA2, BRD9P1, TACO1, LUC7L2, AC015802.4, PLAUR, YTHDC1,
ENSG00000262099, DDX21, FAN1, RNF216P1, LOC124900275, ZC3H10, ENSG00000244627, H4C2, PEX5, VIPAS39, POLH, TNRC6B, DNAJA2-DT, MPP2, ENSG00000163156, PKD1L2, PIP5K1C, MT-TM, TMEM184A, ENSG00000227775, TMEM39A, NIF3L1, AL596094.1, PSD2-AS1, AC010336.3,
REXO4, ACSS3, PARP1, NDUFAF2, ZFAND2A, WDR45B, FANCD2, SCRT1, LIME1, REX1BD, ANKRD49, LEO1, LMO7, SLCO4C1, THAP10, SLC27A3, SEMA4B, RNF103-CHMP3, MDN1, ZNF45, FGFR1, ZNF30, GSE1, PHRF1, KLHL12,
ZNF641, WDR26, ZNF362, ENSG00000228323, MIR3928, SLC37A4, CHST13, PEDS1, DAB2IP, SRGAP3, EP300, SIPA1, MICA, DAGLB, SNORD58B, BMPR2, E2F1, NDUFA7, NLRC5, SELENOW, ZBTB18, RN7SK, GOLGA8A, AK2, RPS20,
RN7SL209P, CYP4F12, CLK1, VPS13B-DT, MRPL46, ARCN1, NUDT2, LOC100130612, TTC28, NDUFV2, HPS6, RPL18, ZNF776, CENPU, NEU3, GNPTG, VPS8, ENSG00000272741, ENSG00000228782, DENND6A, ENSG00000230201, TBC1D13, NINJ1, MPZL2, ADSS1,
RBM23, PLA2G4C, GLRX, XTBD1, ENSG00000257921, ZNF592, BET1L, SP5, NAPB, ARL14EP, TMEM41A, ATF6, RFX3, FASN, CCDC120, CCDC121, KIAA0513, PAPOLA, TMPOP2, EPS8L1, IER5L, PPP1R3E, ZNG1E, ENSG00000225806, RHOJ,
ENSG00000149557, WDR35, KNL1, SDCBP, MARK4, MIR378D2HG, FANCA, NDUFAF8, SLC48A1, TEX10, ENSG00000271495, LINC02068, DHODH, NUMA1, RPRD1A, ATL1, GLRX2, TLE5, ENSG00000248334, ZNF391, SCAND3-AS1, SLC39A11, IPPK, CFAP298, GDF5,
MED13, RF02164, COMMD7, HOXA13, RAB32, FAM86B1, CFAP126, B4GAT1, ARIH1, CCNE2, LFNG, SUPT5H, PGBD5, TACR1-AS1, NADK, COX10, MRO, DNAJC18, IGSF10, PKN2, AKR1C1, DPP8, MTHFS, PTMS, ABHD5,
SEMA6A, ATP6V1G2, SLC25A25, RNU11, PNPT1, RNF128, ENSG00000251131, P3H1, DROSHA, PCGF3-AS1, SNX3, BANF1, SYP, EPG5, NUP54, CHID1, FAM21EP, ENSG00000228265, POT1, ZNF614, ATP2B1-AS1, MED12L, FRS3, KLF16, KDM3B,
CNTRL, CPSF6, ABCF1, LINC01484, ABCD4, ADSS2, ARFGAP1, LOC642474, RPL23AP10, WDPCP, TOP1MT, SLC38A4-AS1, HMGN4, KCNS2, EDA2R, COX7A2L, POMP, RHOT1, SCYL1, LOC105376060, FLII, TSLIG3C, ENSG00000279806, LINC02210, GALT,
LOC124904686, ZNF778-DT, ADSL, RNA5SP283, DAXX, AC009902.3, AC012615.1, HEXIM2, ALG5, ARL4D, MYL6, IGF2BP3, MRPS10, NPC1, RAD52, MRPL44, TXNDC11, FMNL1, ANKRD42, SFXN2, SCGB2B2, ISG15, LINC00863, HERPUD2-AS1, PHB1,
CORO7, ENSG00000262691, ENSG00000254893, UBXN2B, LEMD3, MC1R, ENSG00000278013, DRD3, SCARNA16, CFAP276, TDP2, HP, INSIG2, AC022007.1, MRPL55, SNHG1, KIF2A, LACC1, GGT7, GGACT, ITGB1BP1, MRPS5, NACA4P, MAU2, AQP3,
CBLL1-AS1, SLC6A12, ZNF549, RBM45, NOL4L, MTA2, ZNF263, PCNX4, KLHDC10, LINC01844, ZNF256, ENSG00000271888, PUS3, GGH, SULF2, ENSG00000247199, YME1L1, ENSG00000259088, TALDO1, RNF2, ENSG00000241754, AP1B1, SH2D6, AGBL5, TUFT1,
CENPM, AAGAB, TLE3, TAS1R1, ATXN10, FRG1HP, INKA2-AS1, FOXA1, LRRC59, STK3, HOOK2, MTHFD1, KPNB1, SH3RF2, TMEM106C, LRRC14, TKFC, AC124067.4, CAMTA2, L3HYPDH, TRMT13, KCNK12, MAPK6, ZNF426-DT, DIS3L2,
BRF2, SNORA48, AC126696.1, MIR301B, BSN-DT, RAD9A, DLL1, SERP1, USP30, PXN-AS1, YWHAZ, SNX15, ENSG00000280302, SUMO1, ENSG00000270344, INAFM1, SERPINI1, JKAMP, COMMD4, TIMM50, MED10, SRP54, THAP4, MIS12, LINC02980,
ZNF84-DT, MALSU1, VGLL4, Z82244.2, DNAAF10, GDI2, PIGG, AC008686.1, RPS7, SLC37A2, FBXO3, CSAD, LIN28B-AS1, STXBP5L, RPL4, SLC2A11, EHBP1, LINC01251, PATZ1, AP000911.1, TNFSF12, DORIP1, USP31, ENSG00000278077, PSMB7,
TOPBP1, ANKRD34C-AS1, AP001269.4, LINC02722, ENSG00000237301, ENO3, HTRA2, ZNF669, CPNE1, UPB1, MIR3613, ICAM1, STX8, TAF15, LINC01775, AVPI1, MIR3684, ENSG00000261067, ENSG00000254635, CUEDC2, CD8A, NUP160, GRINA, AC068724.1, ID2-AS1,
LARP4B, HMGA2-AS1, TCEANC2, PBK, ZBBX, RNU6-821P, ENSG00000197943, MAPK7, DXO, EXT1, CAB39, BUB3, MAPKAPK5, TBC1D15, ENSG00000239944, NUBP1, HAPSTR1, UTP4, ENSG00000164053, UBXN1, MANSC1, SPOPL, MIA3, STXBP3, STAG2,
UBE2D2, C2orf72, WNT9B, PUS1, XAB2, ATP2A2, ADD3, AL499627.1, CRTC2, NCAPG, LINGO1, ZMAT3, BRD9, ARHGAP1, DHRS2, EOLA2-DT, MRPS2, SH2D5, CA13, PITPNC1, RRP1B, CCDC14, DOK6, TBCEL, SCAMP1-AS1,
TBCCD1, MORF4L2, ENSG00000267552, ATP6V1C1, SMARCA4, PFN2, ZNF143, SLC25A37, FSTL3, AC104695.4, MCM3AP-AS1, LMNA, ENSG00000260057, BNIP2, SERPINA10, EXOC2, ECHDC1, REG4, SNX30, AL139230.1, CDC14A, APPBP2, GPALPP1, SVIL, ENSG00000245322,
ENSG00000223419, ENSG00000248925, EPOR, A2M, ENSG00000223508, NDUFAB1, SMYD2, CDADC1, SLC39A13, RBM12, EBPL, SUN2, FRA10AC1, RCN1, MYO15B, CTBS, IQGAP3, WEE1, PHF10, TTC21B, MOGAT1, MRPL58, MBNL2, IRAK1BP1, AGFG1,
LGALS1, SLC25A44, TMEM87B, FANCM, ANKFY1, LOC124907890, ENSG00000272277, HSP90AB1, OAZ3, CCDC43, DHRS12, SH3GL1, MTMR14, RPS6KB2, GOT2, DAPK2, H3C12, PARN, MESD, AC012313.9, ELL, RAB4A-AS1, TUBA1C, ENSG00000272679, LINC01012,
ENSG00000279799, RHBDF1, METTL9, EML2, PRRC2C, ACVR2B-AS1, POLD3, TMEM106A, IDH3B, HPCAL1, LOC100422188, CASC18, MED12, AP000350.5, RWDD2B, LRATD2, FHL2, EOLA1, ONECUT1, DENND5B, TBC1D22A, EAF2, OCEL1, ENSG00000245552, LMNB1,
SUGT1-DT, ENSG00000279283, CRIM1-DT, RNF123, NFKBID, SLC60A2, NEDD9, AC091212.1, SLC30A6, NECTIN2, ACADM, LDAF1, JADE1, NUTM2A-AS1, ENSG00000260498, SYCP2, C11orf52, GGA2, ATG13, ZNF892, MIR4536-1, CENPB, ZNF233, ZNF444, BAIAP2L1,
RNGTT, RGL1, LONP2, TBCC, CTSB, NAGA, HSPB7, BAG2, PCK2, AKAP8L, C2CD2, HM13, MT-TP, TRAPPC2, SYS1, CNIH3, ALKBH4, FIRRM, MYCBP2, JADE2, ACY1, ENSG00000228624, PDZK1IP1, ENSG00000235214, METTL16,
AL358933.1, ENSG00000269533, ENSG00000198211, NAA35, RRP8, NBPF12, MPV17L, H4C5, LINC02611, ENSG00000272438, NDUFAF6, CDC37L1-DT, KLHDC2, NKAPP1, EXTL3, SMAD7, ALG1, AC091133.3, PINK1, DNER, ZNF672, AL132801.1, DNAJC12, LTBP4, MYD88,
ZFR, OBSL1, DOCK5, SVIP, ATAD1, TRAPPC10, AL592402.1, ENSG00000228903, TIMM29, AC026191.1, RASIP1, UBR5, IRAG1-AS1, RAVER2, MRPS24, CRLS1, CCN5, DDB2, IFRD1, MET, IER5, PSMB4, LCMT1, ABCF3, H3C9P,
GMNN, PRDM4, SUFU, LINC01273, ARMC12, MYO1E, ACTMAP, LOC124900193, VPS36, MIR1538, LAP3, ENSG00000141858, PIGO-AS1, ESYT1, BBLN, SOD2, GPR137, ENSG00000228327, YKT6, EMC1-AS1, NCOA1, HMGN3, NTAQ1, ENSG00000268400, NEMF,
CCNT2, MOB4, ENSG00000274086, NAGS, DMTF1-AS1, EZH2, SPINK2, GLUD1P2, SMOC1, CNTNAP5, LINC02608, ARID1B, TAF8, UBA52, ENSG00000261130, MLST8, RHOBTB2-AS1, ZNF546, PFKFB2, FAM20A, TRAM1, ACVR1, SNAPC5, MOB1A, TRMT10C,
SECTM1, MIR3180-4, ARAP1, ESCO1, IPO4, RTN4RL1, ENSG00000272455, TMCC2, DHX38, EMG1-1, LRSAM1, MGRN1, TRIM28, FBXO43, PDGFB, CNBD2, SLC49A3, AL365436.2, PTPN6, TRADD, INTS1, AC106028.2, ATP1A1, IRAK4, TMEM63B,
GSDMD, SLC17A2, SAP30, AC015936.2, STK17A, SLC1A4, ABT1, ADPGK, ATG12, UBE3B, LRRC71, CCDC12, DCLRE1C, S100A2, ZNF114, AL117378.2, WDR46, PERP, ENSG00000233825, ARHGEF1, TRIM23, BCS1L, PPM1H, FAM81A, TTC9C,
RFX2, SNORD13, NOP56, RPS29, PKP4, ACTN1, GLI4, LOC124902769, AC110285.6, THAP11, MED9, ADCK5, PDCL, GPATCH11, RBM12B-DT, TANGO2, SRCIN1, ENSG00000156273, MED16, HBZP1, LINC01426, NBPF1, C20orf203, TIPIN, FBXW2,
CSNK1G2, TRIM11, ENSG00000281126, ZNF92, FBXO34-AS1, AL031432.3, SPEF1, SNUPN, PLEKHJ1, CRBN, C1orf50, SMO, INO80D, TMEM43, DENND5B-AS1, BICRAL, ENSG00000280530, ATF7-NPFF, SRP72, LRRC27, RHBDD2, SUCLA2, H4C3, PPP1R13B, ENSG00000213486,
PPP4R3B, SPCS1, LINC01101, ENSG00000235010, COL27A1, GCC2, RETREG3, FAF1, DCLRE1B, GNA12, IPO11, ZNF514, IMPG1, NUBPL, RADIL, HSPBAP1, NSUN5, TUBB3, GNL3, ENSG00000260742, ENSG00000260430, NEDD1, MGME1, ENSG00000260475, WNT2B,
RBM34, HGH1, EZH1, KDSR, BICDL1, RPSA

Factor: SLC30A9 (solute carrier family 30 member 9)
